Organism: Homo sapiens
Source: TFLink, small-scale evidence

Targets (45):
- ADORA1 (adenosine A1 receptor): chromatin immunoprecipitation assay, inferred by curator [HTRI, ReMap]; PMID 22900683, 29126285, 19376833
- ANGPTL4 (angiopoietin like 4): inferred by curator [TRED]; PMID 17202159
- AVP (arginine vasopressin): inferred by curator [TRRUST]; PMID 11089536, 29087512
- BCL9 (BCL9 transcription coactivator): chromatin immunoprecipitation assay, inferred by curator [HTRI, ReMap]; PMID 22900683, 29126285, 19376833
- BRCA2 (BRCA2 DNA repair associated): inferred by curator [TRRUST]; PMID 18765668, 29087512
- C3 (complement C3): chromatin immunoprecipitation assay, inferred by curator [GTRD, TRED]; PMID 27924024, 17202159
- CD68 (CD68 molecule): inferred by curator [TRED, TRRUST]; PMID 17202159, 11517296, 29087512
- CDKN1A (cyclin dependent kinase inhibitor 1A): inferred by curator [TRRUST]; PMID 11517191, 29087512
- CHAT (choline O-acetyltransferase): inferred by curator [TRRUST]; PMID 10037443, 29087512
- CREBBP (CREB binding lysine acetyltransferase): chromatin immunoprecipitation assay, inferred by curator [GTRD, TRED]; PMID 27924024, 17202159
- CRH (corticotropin releasing hormone): inferred by curator [TRRUST]; PMID 12161509, 29087512
- CRHBP (corticotropin releasing hormone binding protein): inferred by curator [TRED]; PMID 17202159
- CRYZ (crystallin zeta): inferred by curator [TRED]; PMID 17202159
- CTSD (cathepsin D): chromatin immunoprecipitation assay, inferred by curator [GTRD, TRRUST]; PMID 10037443, 29087512, 27924024
- CYP27B1 (cytochrome P450 family 27 subfamily B member 1): inferred by curator [TRED]; PMID 17202159
- EBAG9 (estrogen receptor binding site associated antigen 9): chromatin immunoprecipitation assay, inferred by curator [GTRD, TRED]; PMID 27924024, 17202159
- EGFR (epidermal growth factor receptor): inferred by curator [TRED]; PMID 17202159
- FOS (Fos proto-oncogene, AP-1 transcription factor subunit): chromatin immunoprecipitation assay, inferred by curator [ReMap, TRED, TRRUST]; PMID 10037443, 17202159, 29087512, 29126285
- GRIN2D (glutamate ionotropic receptor NMDA type subunit 2D): inferred by curator [TRED]; PMID 17202159
- HOXA10 (homeobox A10): chromatin immunoprecipitation assay, electrophoretic mobility shift assay, inferred by curator [GTRD, HTRI]; PMID 27924024, 22900683, 17311863
- INSR (insulin receptor): inferred by curator [TRRUST]; PMID 22099628, 29087512
- JUN (Jun proto-oncogene, AP-1 transcription factor subunit): inferred by curator [TRED, TRRUST]; PMID 10037443, 17202159, 29087512
- MAD2L1 (mitotic arrest deficient 2 like 1): inferred by curator [TRED]; PMID 17202159
- MKNK2 (MAPK interacting serine/threonine kinase 2): inferred by curator [TRED, TRRUST]; PMID 11013076, 17202159, 29087512
- NCOA3 (nuclear receptor coactivator 3): inferred by curator [TRED]; PMID 17202159
- NOS3 (nitric oxide synthase 3): inferred by curator [TRED]; PMID 17202159
- OXT (oxytocin/neurophysin I prepropeptide): inferred by curator [TRED, TRRUST]; PMID 10411324, 17202159, 29087512
- PELP1 (proline, glutamate and leucine rich protein 1): chromatin immunoprecipitation assay, inferred by curator [GTRD, TRRUST]; PMID 15087130, 29087512, 27924024
- PGR (progesterone receptor): inferred by curator [TRED]; PMID 17202159
- PNRC1 (proline rich nuclear receptor coactivator 1): inferred by curator [TRED]; PMID 17202159
- POU1F1 (POU class 1 homeobox 1): inferred by curator [TRED]; PMID 17202159
- PPARG (peroxisome proliferator activated receptor gamma): inferred by curator [TRED]; PMID 17202159
- PRL (prolactin): chromatin immunoprecipitation assay, electrophoretic mobility shift assay, inferred by curator [HTRI]; PMID 18022314, 22900683
- PTPRC (protein tyrosine phosphatase receptor type C): inferred by curator [TRED, TRRUST]; PMID 17202159, 11517296, 29087512
- RARA (retinoic acid receptor alpha): chromatin immunoprecipitation assay, inferred by curator [GTRD, TRED]; PMID 27924024, 17202159
- REXO4 (RNA exonuclease 4): inferred by curator [TRED]; PMID 17202159
- SELE (selectin E): inferred by curator [TRED]; PMID 17202159
- SERPINE1 (serpin family E member 1): chromatin immunoprecipitation assay, inferred by curator [GTRD, TRED, TRRUST]; PMID 17202159, 29087512, 15217907, 27924024
- SMARCA1 (SNF2 related chromatin remodeling ATPase 1): inferred by curator [TRED]; PMID 17202159
- SMARCA2 (SWI/SNF related BAF chromatin remodeling complex subunit ATPase 2): inferred by curator [TRED]; PMID 17202159
- STAT5A (signal transducer and activator of transcription 5A): inferred by curator [TRED]; PMID 17202159
- TERT (telomerase reverse transcriptase): chromatin immunoprecipitation assay, inferred by curator [GTRD, HTRI, TRED, TRRUST]; PMID 12122114, 27924024, 17202159, 29087512, 22900683
- TFF1 (trefoil factor 1): chromatin immunoprecipitation assay, inferred by curator [GTRD, TRRUST]; PMID 10037443, 11517191, 29087512, 27924024
- TGFA (transforming growth factor alpha): chromatin immunoprecipitation assay, inferred by curator [GTRD, TRRUST]; PMID 11517191, 29087512, 27924024
- VEGFA (vascular endothelial growth factor A): inferred by curator [TRRUST]; PMID 29087512, 10995484

Transcription factor: ESR2 (estrogen receptor 2)
